# protein-N-terminal asparagine amidohydrolase activity

Organism: Candida albicans SC5314
Source: Gene Ontology annotations
Aspect: molecular function
Evidence codes: IBA biological aspect of ancestor

Catalysis of the reaction: N-terminal L-asparaginyl-[protein] + H+ + H2O = N-terminal L-aspartyl-[protein] + NH4+. This reaction is the deamidation of an N-terminal asparagine residue in a peptide or protein.

Genes annotated directly (1):
- CAALFM_C203700WA (amidase): enables, IBA

Identifier: GO:0008418
Parent terms: is a protein asparagine deamidase activity
